Organism: Drosophila melanogaster
Source: FlyBase phenotype annotations (phenotypic class, or the anatomical structure affected)

Genes whose perturbation gives this phenotype (1):
- fru (fruitless): fru<M> PMID:24440391; fru<F> (ectopic, male) PMID:24440391

Phenotype: adult fruitless vAB3 (female) neuron
Adult female fruitless neuron with its cell body in the ventral abdominal neuromere and arbors in the vicinity of the fore-, mid- and hindleg afferents (Yu et al., 2010). It has an ascending axonal projection that innervates the subesophageal zone (SEZ) and lateral protocerebrum (Yu et al., 2010). Its SEZ arbors are located more dorsally than those of the male equivalent (Yu et al., 2010).
Identifier: FBbt:00110850
Synonyms: female vAB3 neuron
Parent terms: is a adult fruitless vAB3 neuron; part of female organism
